Organism: Homo sapiens
Source: Enrichr library ENCODE TF ChIP-seq 2015
Set type: target genes near binding peaks of a transcription factor in ChIP experiments
Resource: http://genome.ucsc.edu/ENCODE/downloads.html

Genes (2000):
AADAT AARS2 ABAT ABCA7 ABCB7 ABCC5 ABCF2 ABHD11 ABHD13 ABITRAM ABT1 ABTB2 ACAT2 ACIN1 ACOT13 ACOT7 ACOT8 ACOX1 ACP1 ACSF3 ACTG2 ADAM15 ADAMTS4 ADAMTS7 ADAMTSL4
ADAT1 ADAT2 ADCK5 ADH5 ADIPOR2 ADRB2 ADSS1 AGAP11 AGFG2 AGK AGPAT3 AGRN AGTPBP1 AHNAK2 AIDA AIMP2 AIP AIRIM AK9 AKAP8L AKR1A1 AKT1 ALAD ALDOC ALG10B
ALG11 ALG12 ALKBH1 ALPK1 AMACR ANAPC1 ANAPC11 ANAPC16 ANAPC4 ANAPC7 ANKMY1 ANKRA2 ANKRD13A ANKRD17 ANKRD34A ANKRD36 ANKRD42 ANKRD44 ANKRD49 ANKRD50 ANKZF1 ANPEP ANXA6 AP1AR AP3B1
AP3D1 AP3M1 AP3S1 AP4M1 AP5M1 APBB2 APBB3 APH1A APOBEC3B APOBEC3C APOOL APRT APTX ARAP1 ARB2A ARC AREL1 ARFGEF1 ARFIP1 ARG2 ARHGAP1 ARHGEF17 ARHGEF18 ARHGEF2 ARL2
ARL2-SNX15 ARL2BP ARL4D ARL9 ARMC1 ARMC9 ARMCX2 ARMCX4 ARMCX6 ARPC1A ARRDC2 ASB13 ASCC2 ASNSD1 ATE1 ATF6B ATF7IP2 ATG13 ATG16L1 ATG2B ATG3 ATG4D ATIC ATMIN ATP10A
ATP11A ATP5F1B ATP5F1D ATP5F1E ATP5IF1 ATP5MC1 ATP5PO ATP6AP1 ATP6V0A1 ATP6V0CP3 ATP6V1D ATP6V1H ATP7A ATP9A ATP9B ATR ATRIP ATRX ATXN2 AUH AVEN AXIN1 AZIN2 B3GALNT2 B9D2
BABAM2 BAMBI BBLN BBS12 BCAS2 BCAS4 BCKDHB BCL7C BCL9L BDH2 BEND6 BEST1 BET1L BEX4 BICC1 BIRC3 BLOC1S3 BLZF1 BMAL1 BMPR2 BOLA3 BOLA3-DT BPGM BRAF BRCA1
BRD3 BRD7 BROX BTBD2 BTBD9 BTN2A1 C11orf68 C12orf43 C19orf25 C1GALT1 C1orf74 C1S C21orf91 C2CD5 C2orf68 C3orf38 C3orf62 C4orf36 C6orf132 C6orf52 C8orf82 CA12 CABIN1 CABLES2 CACNA1C
CACTIN CACYBP CAGE1 CAHM CAMK1 CAMK1D CAMK2N1 CAMLG CAMSAP2 CAPN5 CAPRIN2 CAPZA1 CARINH CARS2 CAT CATSPERE CBFA2T2 CBL CBY1 CCDC110 CCDC134 CCDC136 CCDC157 CCDC191 CCDC25
CCDC47 CCDC6 CCDC66 CCN1 CCN4 CCNA2 CCNE2 CCNYL1 CCS CCT6A3P CD109 CD46 CD63 CD68 CDAN1 CDC123 CDC23 CDC37 CDC42SE2 CDC6 CDCA8 CDIN1 CDIP1 CDK11A CDK11B
CDKL3 CDKL5 CDKN1C CDO1 CDPF1 CEBPA CENPP CEP120 CEP192 CEP20 CEP41 CEP55 CEP76 CEP83 CERS5 CERS6 CETN2 CETN3 CFDP1 CGGBP1 CHAC2 CHAF1B CHCHD1 CHCHD5 CHD2
CHD4 CHERP CHKA CHST11 CHST7 CHTOP CHUK CIAO2A CIAO3 CILK1 CIMAP1C CIMIP5 CITED4 CKAP2 CKLF CKLF-CMTM1 CLASP1 CLASP2 CLEC16A CLHC1 CLIC4 CLNS1A CLUH CNBP CNDP2
CNIH1 CNIH4 CNKSR3 CNNM4 CNOT10 CNP COA1 COA3 COA4 COG6 COG8 COIL COL4A2 COL5A3 COMMD1 COMMD6 COMMD8 COMTD1 COPE COPG2 COPS4 COPS5 COPS6 COPS7A COQ5
COX20 COX6A1 COX7B CPAP CPD CPEB3 CPLANE2 CPNE3 CRAMP1 CRKL CRPPA CRTC1 CRYM CSAD CSNK2A1 CSPG4 CTF1 CTH CTNNAL1 CTNNBIP1 CTNND1 CTNS CTR9 CTSC CTSZ
CTU2 CUL3 CUL9 CWC15 CXCL3 CXorf38 CYB561D2 CYBC1 CYP2U1 CYP46A1 CYP4V2 CYTH3 D2HGDH DAAM2 DAP DAZAP1 DBI DBT DCAF16 DCAF5 DCBLD2 DCPH1 DCTN5 DCUN1D2 DCUN1D4
DCXR DDHD2 DDOST DDX19A DDX23 DDX31 DDX39A DDX41 DDX5 DDX54 DDX59 DDX6 DDX60L DECR2 DEDD DEDD2 DELE1 DENND10 DENND10P1 DERL1 DEXI DGAT1 DGCR2 DGKD DHCR24
DHDDS DHFR DHODH DHRS11 DHTKD1 DHX8 DIAPH1 DIDO1 DISP3 DLG5 DLGAP5 DLL4 DLX1 DLX2 DNAH7 DNAJB4 DNAJB9 DNAJC27 DNAJC27-AS1 DNAJC28 DNAJC30 DNAJC8 DNAJC9 DNM1 DNPH1
DNTTIP2 DOCK10 DOCK5 DONSON DOP1A DPCD DPH7 DPP7 DPYD DRC1 DRC5 DSEL DTL DUS2 DUSP10 DVL3 DYNC2I1 DYNC2I2 DZIP1 DZIP3 EBLN3P EBPL ECD EDC3 EDRF1
EEF1AKMT2 EFCAB7 EIF1AD EIF2AK2 EIF2AK3 EIF2AK4 EIF3B EIF3J EIF4H EIF5A2 ELOVL6 ELP1 ELP2 ELP3 EMC4 EMILIN1 ENAH ENDOG ENGASE ENO1 EPB41L3 EPHA2 EPHB3 EPHX1 ERAL1
ERCC1 ERCC3 ERCC4 ERCC5 ERCC6 ERCC6L ERG28 ERH ERI1 ERICH6 ERN1 ERO1B ERP44 EXD2 EXO5 EXOC4 EXOC5 EXOSC1 EXOSC2 EXOSC4 EXOSC6 EXOSC7 EXTL3 F2RL1 FAHD1
FAM117A FAM13B FAM149B1 FAM156A FAM171A1 FAM171B FAM174A FAM174C FAM220A FAM229B FAM32A FAM76A FAM86DP FAM86EP FANCD2 FASN FASTKD2 FBF1 FBN2 FBXL3 FBXL5 FBXL8 FBXO42 FCF1 FCHSD1
FDXACB1 FECH FEN1 FGGY FHL3 FIG4 FKBP14 FKBP7 FLJ30679 FLJ37035 FLJ41484 FLNC FLT1 FLYWCH2 FMN2 FNBP1 FNBP4 FNDC3A FNDC4 FNIP1 FOXC1 FOXRED2 FPGT FPGT-TNNI3K FRG1
FRYL FSIP1 FTSJ1 FUNDC1 FUT2BP FXYD5 FZD9 G3BP1 G6PD GABARAPL2 GABRE GADD45GIP1 GALK2 GALNS GALNT11 GALNT5 GAPVD1 GART GAS2L3 GATAD1 GATC GATD3 GBA1 GCH1 GDF15
GDF5 GET4 GFOD3P GFPT1 GFUS GGCX GGH GGT7 GINS2 GLIPR2 GLTP GLYR1 GMPPA GNA12 GNE GNG10 GNL3L GNPTG GNRHR2 GOLGA7 GOLM2 GON4L GOPC GORASP1 GOT2
GPALPP1 GPAM GPATCH2 GPATCH8 GPBP1 GPC2 GPHRB GPKOW GPN3 GPR155 GPR3 GPSM1 GPSM2 GPX1 GPX4 GRAMD1A GREM2 GRHPR GRIPAP1 GRK6 GRPEL1 GSTCD GTF2A2 GTF2E2 GTF2F1
GTF2H5 GTF3A GTF3C4 GTF3C5 GTPBP10 GTPBP4 GUSBP1 GUSBP4 GXYLT1 GYS1 H2AC13 H2AC20 H2AC6 H2AZ2 H2BC11 H2BC18 H2BC6 H2BC8 H2BC9 H2BP1 H3-3A H3C13 H3P6 H4C9 HABP4
HACE1 HACL1 HADH HAGH HAND2 HAP1 HAPLN3 HARBI1 HARS1 HARS2 HAS3 HAUS6 HAX1 HBP1 HCG25 HDAC1 HDAC11 HDAC3 HDGFL3 HDIP1 HDLBP HEATR5A HEATR5B HECTD1 HECTD2
HELB HELZ HELZ2 HEMK1 HERPUD2 HES7 HEXA HEXA-AS1 HEXIM2 HEY1 HIGD2A HINT3 HIP1 HMGB3 HMGCR HMGN4 HMGN5 HNRNPA0 HNRNPA1L2 HNRNPH1 HNRNPL HNRNPLL HPCAL1 HPS3 HRCT1
HRH1 HSD17B10 HSD17B11 HSD17B7 HSD17B7P2 HSD52 HSDL2 HSPA12A HSPA4 HSPA4L HSPA8 HSPH1 HTATSF1 HTR1D HTRA3 HYAL3 IARS1 ICMT IDH3G IDUA IFFO1 IFI6 IFT38 IFT56 IGF2BP3
IK IKBKG IL1RAP IL6ST ILF2 ING5 INSL4 INTS1 INTS11 INTS12 INTS14 INTS3 INTS5 INTS8 IPMK IPO11 IPO13 IPO9 IQCB1 IQCC IQSEC2 IRAK4 IRF3 ISCA2 ISOC2
ITGA1 ITGA11 ITGA6 ITPKC ITPR1 ITSN2 JADE2 JCAD JOSD1 JUP KAT6B KAT7 KBTBD3 KBTBD6 KBTBD7 KCNF1 KCNJ2-AS1 KCNJ6 KCTD12 KDM1A KDM2A KDM4D KHDC4 KHK KHSRP
KIAA0319L KIAA0825 KIAA1586 KIAA1614 KICS2 KIDINS220 KIF13A KIF14 KIF15 KIF20B KIF22 KIFAP3 KIFBP KIN KLC4 KLF16 KLHDC3 KLHDC8B KLHL11 KLHL2 KLHL22 KLHL26 KLHL28 KLHL29 KMT5A
KPNA5 KRT10-AS1 KYAT3 L3MBTL2 LAMA1 LAMP1 LAMTOR4 LARP4 LARS1 LAS1L LASP1 LBX2 LCLAT1 LDB3 LDOC1 LENG1 LENG9 LEO1 LEPROTL1 LGR4 LHFPL6 LIG4 LIN54 LINC00161 LINC00475
LINC00526 LINC01547 LMAN2L LMLN LMOD1 LMTK2 LOC100127983 LOC100130581 LOC100132774 LOC100133957 LOC100133991 LOC100134713 LOC100271722 LOC100286793 LOC100287015 LOC100287765 LOC100288069 LOC100288846 LOC100289361 LOC100289495 LOC100302401 LOC100505648 LOC100505676 LOC100505702 LOC100505783
LOC100505826 LOC100506178 LOC100506314 LOC100506368 LOC100506394 LOC100506428 LOC100506474 LOC100506866 LOC100506963 LOC100507053 LOC100507373 LOC100507462 LOC100507501 LOC100507564 LOC100507634 LOC144486 LOC202781 LOC255512 LOC283922 LOC284023 LOC284385 LOC284648 LOC285074 LOC339803 LOC387723
LOC400657 LOC401052 LOC401074 LOC401397 LOC441242 LOC550643 LOC554206 LOC641467 LOC643650 LOC645166 LOC646851 LOC648987 LOC654342 LOC728190 LOC728613 LOC92249 LOXL4 LPP LRATD1 LRCH2 LRCH4 LRIG2 LRP12 LRPPRC LRRC15
LRRC42 LRRC47 LRRC49 LRRC56 LRRC58 LRRC71 LRRC75B LRRC8B LRRIQ3 LSM14A LSM4 LTBP1 LTBR LTN1 LTV1 LXN LYRM2 LYSMD1 LYST MAFB MAGED2 MAGI1 MAGOH MAK16 MAML1
MAN2B1 MAN2C1 MANBAL MANEA MAP1S MAP2K5 MAP2K7 MAP4K4 MAPK8IP3 MAPK9 MAPKBP1 MARCHF4 MARCHF5 MARK3 MARS2 MASTL MBD6 MBTPS1 MCAM MCAT MCC MCCC1 MCCC2 MCM2 MCM3AP-AS1
MCM5 MCM8 MCMBP MCPH1 MCRIP2 MDH1 MDH1B MECR MED12 MED15 MED18 MED22 MED28 MED8 MELK MESD MET METAP2 METTL13 METTL14 METTL27 METTL2A METTL2B METTL5 MFN1
MFSD1 MFSD2A MGC16703 MGC72080 MIEF1 MIR1181 MIR152 MIR210HG MIR22 MIR3154 MIR3615 MIR3655 MIR3936HG MIR4453HG MIR4665 MIR4707 MIR4767 MIR484 MIR611 MIR718 MIR92B MIS18A MISO1 MKNK1 MKRN2
MLF1 MLH1 MLLT10 MLPH MMP17 MMP19 MOB3A MOCOS MOCS2 MORC4 MOV10 MPC1 MPHOSPH6 MPI MPP1 MPZL1 MRGBP MRI1 MRM1 MRPL1 MRPL17 MRPL22 MRPL24 MRPL35 MRPL37
MRPL38 MRPL39 MRPL43 MRPL44 MRPL47 MRPL49 MRPL50 MRPS10 MRPS11 MRPS18A MRPS2 MRPS21 MRPS27 MRPS6 MRPS7 MSH2 MSH4 MSX2 MT1X MTERF2 MTF1 MTFMT MTG2 MTHFSD MTIF2
MTSS2 MTURN MUS81 MYBL1 MYBL2 MYH10 MYL6B MYO19 MYO5A MYO9A MYO9B N4BP2 NAA35 NAA38 NAA80 NANOS1 NAT9 NAXE NBEAL1 NBPF11 NCAPG2 NCBP1 NCK1 NCK2 NCOR1
NDE1 NDFIP1 NDOR1 NDUFA1 NDUFA13 NDUFA2 NDUFA5 NDUFAB1 NDUFAF1 NDUFAF4 NDUFAF5 NDUFAF7 NDUFB3 NDUFS8 NDUFV3 NECAP1 NEDD4 NELFB NELFCD NEMP1 NES NEU3 NF2 NFATC2IP NFYC
NGDN NHERF1 NHLRC1 NID1 NIF3L1 NIFK NIN NIP7 NISCH NKX3-1 NLN NME7 NNT NOA1 NOB1 NOC4L NOL10 NOL11 NOL6 NOL7 NOP10 NOP14 NOP2 NOP53 NOP58
NOPCHAP1 NOSIP NOTCH2NLA NPHP1 NPM3 NPPC NQO1 NQO2 NRBP2 NRN1L NSMCE2 NSUN3 NT5C NT5C3A NTAN1 NUB1 NUBPL NUCLEOLIN NUDT2 NUDT8 NUFIP2 NUP155 NUP214 NUP85 NUP93
NUS1 NUSAP1 NXN NXT1 OBSL1 ODC1 OGFRL1 OGG1 OIP5-AS1 OLMALINC OPHN1 ORAI3 ORC1 ORC5 ORC6 OSBPL11 OSBPL2 OSBPL8 OST4 OSTF1 OSTM1 OXLD1 OXSR1 P4HB P4HTM
PABIR1 PABPC1L PAK4 PALB2 PALS1 PAM16 PAMR1 PAN2 PAPOLA PARK7 PARL PARP14 PARPBP PATZ1 PCBD2 PCDH10 PCGF6 PCK2 PCLAF PCYOX1 PDCD11 PDCD1LG2 PDCD6 PDCD7 PDCL3
PDHA1 PDIA4 PDS5B PDSS2 PDXP PDZD8 PDZD9 PEG10 PEPD PEX16 PEX3 PEX7 PFKFB3 PGAP1 PGAP6 PGBD1 PGBD4 PHF21A PHF5A PHF6 PHIP PHKB PI4KA PIGH PIGL
PIGQ PIGT PIGY PIK3CD PILRB PIN4 PIP4K2A PJA1 PKD1 PKIA PKN2 PLA2G15 PLAA PLCB3 PLD1 PLEKHH2 PLEKHM1P1 PLEKHM2 PLEKHM3 PLK3 PLOD1 PLPBP PLRG1 PLSCR3 PLXNA3
PLXNB3 PML PMS2P5 PNKP PNPT1 POC1A POFUT1 POLA1 POLA2 POLD2 POLDIP2 POLE4 POLH POLL POLR1A POLR1C POLR1F POLR2A POLR2C POLR2D POLR2J POLR2J4 POLR3H POM121C PON2
POP1 POP7 PORCN POU2F1 PPCS PPDPF PPIE PPME1 PPOX PPP1R13B PPP1R7 PPP2CA PPP2R1B PPP2R3B PPP3CA PPP3CC PPP4R3B PPP6R2 PPWD1 PQBP1 PRDM10-DT PRDX4 PRELID3A PRICKLE2 PRICKLE3
PRKAA1 PRKAB1 PRKAB2 PRKACB PRKCA PRKCD PRKRA PRKRIP1 PRKX PRMT7 PRMT9 PRORSD1P PROSER1 PROSER2 PRPF38A PRPSAP2 PRR13 PRR14 PRR7 PRRX1 PRTFDC1 PRUNE1 PRXL2C PSD3 PSG4
PSMC3IP PSMC4 PSMC6 PSMD9 PSME3 PSMG4 PSTPIP2 PTAR1 PTCD2 PTCD3 PTDSS2 PTGES PTMS PTPDC1 PTPN14 PTPN18 PTPRU PTTG1IP PURA PUS1 PUS7L PWP2 PXK PXN PYCR2
PYGL PYGO2 QRSL1 QSOX1 R3HDM4 RAB11FIP1 RAB11FIP2 RAB12 RAB24 RAB27B RAB31 RAB33B RAB35 RAB3B RAB4B RAB4B-EGLN2 RAB5IF RAB8B RABEP1 RABEPK RABL6 RAD17 RAD18 RAD23B RAD51
RAD52 RALGDS RAMAC RAN RANBP1 RANBP10 RANBP2 RAPGEF6 RASA1 RASL11B RASSF5 RBFOX2 RBM23 RBM34 RBM38 RBM45 RBM48 RBMXL1 RCN2 RDH5 RELCH RELL2 RERE RFC2 RGPD8
RHBDF2 RHNO1 RHOA RHOJ RHOV RICTOR RIGI RIMOC1 RIN2 RIOK1 RMND5A RNASET2 RND1 RNF115 RNF123 RNF149 RNF150 RNF166 RNF19A RNF215 RNGTT RNPEPL1 RNU12 RO60 ROCK1
ROR1 RPAP3 RPIA RPL23AP7 RPL26 RPL32P3 RPL36AL RPL39 RPL7L1 RPP40 RPS16 RPS19BP1 RPS26 RPS29 RPS6KA4 RPS8 RPUSD4 RRAGC RRP36 RRP7A RRP7BP RRS1 RSAD1 RTF1 RTL6
RTN3 RUNDC1 RWDD2B RWDD3 RWDD4 RXRA S100A16 S100PBP SACM1L SAFB SAMD4B SAMM50 SAP30BP SAR1B SARNP SARS2 SART1 SASH1 SAYSD1 SBF1 SBF2 SCAI SCAMP2 SCFD1 SCFD2
SCLY SCML2 SCN9A SDE2 SDHAF4 SDSL SEC22A SEC23A SEC24C SEC61A2 SEL1L SELENBP1 SELENOI SELENOO SELENOS SEMA5A SEPSECS SEPTIN7P9 SERGEF SERPINB2 SERPINB9 SERPINE2 SERPINI1 SETD4 SETD6
SFRP1 SFXN4 SGCE SGMS1 SGO2 SGTB SH3KBP1 SH3PXD2A SH3PXD2B SH3TC1 SHARPIN SHC3 SHCBP1 SIGMAR1 SIKE1 SIN3B SIRAL1 SIRT1 SIRT2 SIX1 SKA1 SKAP2 SKP2 SLBP SLC12A6
SLC19A1 SLC1A4 SLC20A1 SLC22A17 SLC25A12 SLC25A16 SLC25A17 SLC25A29 SLC25A30 SLC25A44 SLC25A46 SLC25A53 SLC27A4 SLC2A10 SLC2A8 SLC31A1 SLC35E2B SLC35G2 SLC36A1 SLC37A2 SLC38A10 SLC39A9 SLC40A1 SLC6A9 SLC71A1
SLC7A6OS SLC8B1 SLC9A5 SLC9B1 SLF1 SLIRP SLIRP-OT1 SLTM SLX4 SLX9 SMARCD1 SMC3 SMCHD1 SMCR8 SMDT1 SMG8 SMIM13 SMIM26 SMIM7 SMPD1 SMS SMURF2 SNAPC1 SNF8 SNHG32
SNORA17A SNORA27 SNORD101 SNORD2 SNORD46 SNORD49B SNRNP48 SNRPA1 SNTB2 SNX11 SNX21 SNX25 SNX27 SNX4 SNX6 SOCS4 SORBS1 SOX13 SP110 SP140L SPATA13 SPATA18 SPATA24 SPATA33 SPATA7
SPG21 SPIN2B SPIN3 SPIN4 SPNS1 SPOCK1 SPRING1 SPRTN SPRYD4 SPSB3 SRP68 SRSF9 SRXN1 SSBP1 SSRP1 ST3GAL5 ST6GALNAC4 ST7L STAG3L3 STAG3L4 STAM STARD4 STARD5 STARD9 STAT2
STAT6 STEEP1 STIL STIM2 STK11 STK11IP STK24 STK4 STN1 STOML1 STRADA STRADB STRIP2 STXBP1 SUCLA2 SUCLG1 SUFU SUGT1P1 SUMF2 SUMO3 SUPT7L SURF6 SUV39H2 SYN1 SYNPO2
SYTL2 SZT2 TADA2A TAF1 TAF11 TAF12 TAF1B TAF2 TAF5 TAF9B TAMALIN TAOK2 TAOK3 TARBP1 TARS2 TBC1D2 TBC1D31 TBC1D8B TBC1D9B TBCC TBCCD1 TBCE TCIRG1 TDG TDRP
TENT4B TENT5A TEP1 TERF1 TESK2 TET1 TFDP1 TFIP11 TGFB1I1 THADA THAP11 THAP12 THAP2 THAP4 THAP5 THOC7 THSD1P1 TICAM1 TIGD3 TIMM44 TINF2 TK1 TLE1 TLE3 TLNRD1
TM7SF2 TMCO6 TMEM116 TMEM120A TMEM131 TMEM134 TMEM14A TMEM167A TMEM170A TMEM179B TMEM200B TMEM203 TMEM230 TMEM231 TMEM245 TMEM258 TMEM38B TMEM39A TMEM44 TMEM53 TMEM67 TMEM70 TMEM87A TMEM8B TMEM94
TMUB1 TNFAIP6 TOLLIP TOMM22 TOPBP1 TOR1A TOR1AIP1 TOR1B TOX4 TP53TG1 TPMT TPR TPRA1 TPRKB TPT1 TRABD TRAF3IP2-AS1 TRAK2 TRAP1 TRAPPC11 TRAPPC14 TRAPPC2B TRAPPC2L TRAPPC4 TRAPPC6B
TREX1 TRIAP1 TRIM11 TRIM37 TRIM47 TRIM68 TRIP4 TRIT1 TRMT61A TRMT61B TROAP TRPC1 TSEN15 TSFM TSN TSNAX TSNAX-DISC1 TSPAN17 TSPYL5 TSR2 TSR3 TST TTC14 TTC21B TTC27
TTC31 TTF1 TTLL3 TTLL5 TUBD1 TUBE1 TUFT1 TUG1 TUT1 TUT4 TWF1 TWF2 TWNK TXN TXN2 TXNIP TXNRD1 TYMS TYW1 TYW1B TYW2 TYW5 U2SURP UBAP2 UBE2A
UBE2C UBE2E2 UBE2F UBE2F-SCLY UBE2G2 UBE2Q2P1 UBE2T UBE2W UBFD1 UBL5 UBR1 UBXN1 UCK1 UEVLD UFL1 UFSP1 UGCG UHRF2 ULBP2 ULBP3 ULK3 UNC119 UNC50 UNC79 UPF1
UPF3B UQCC2 UQCR10 UQCRB UQCRC1 USE1 USF1 USP10 USP24 USP25 USP28 USP31 USP33 USP45 USP51 UTP14A UTP15 UTP25 UTP3 UXS1 VAX2 VDAC3 VKORC1L1 VMA12 VPS26A
VPS33B VPS53 VRK3 VSIR VTA1 WASF2 WASHC2A WASHC2C WASHC2EP WASHC5 WDFY1 WDHD1 WDR18 WDR48 WDR53 WDR54 WDR55 WDR7 WDR70 WDR73 WDR83 WFS1 WHRN WIPF2 WIPI2
WIZ WRAP73 WRNIP1 WSB2 XKR6 XPO5 XRCC4 XRCC5 XRN2 XTBD1 YBEY YES1 YIPF3 YIPF6 YJU2 YKT6 YLPM1 YRDC ZBTB11 ZBTB26 ZBTB3 ZBTB4 ZBTB44 ZBTB49 ZBTB6
ZBTB7A ZC3H18 ZC3H7B ZC3HAV1L ZCCHC10 ZCCHC14 ZDBF2 ZDHHC12 ZDHHC3 ZDHHC5 ZDHHC7 ZER1 ZFAND4 ZFC3H1 ZFP37 ZFP69B ZFYVE1 ZFYVE9 ZKSCAN8 ZMAT1 ZMYM5 ZNF143 ZNF148 ZNF169 ZNF174
ZNF18 ZNF182 ZNF212 ZNF22-AS1 ZNF25 ZNF251 ZNF266 ZNF275 ZNF286B ZNF300 ZNF321P ZNF322 ZNF333 ZNF346 ZNF354A ZNF362 ZNF367 ZNF397 ZNF426 ZNF432 ZNF433 ZNF442 ZNF445 ZNF449 ZNF451
ZNF474 ZNF484 ZNF487 ZNF491 ZNF493 ZNF500 ZNF502 ZNF514 ZNF528 ZNF543 ZNF547 ZNF565 ZNF572 ZNF586 ZNF589 ZNF595 ZNF614 ZNF619 ZNF623 ZNF660 ZNF691 ZNF696 ZNF70 ZNF703 ZNF718
ZNF721 ZNF747 ZNF770 ZNF773 ZNF784 ZNF789 ZNF79 ZNF8 ZNF821 ZNF837 ZNF839 ZNF843 ZNF878 ZNG1C ZNG1E ZNHIT6 ZNRF1 ZNRF3 ZPR1 ZSCAN2 ZSCAN20 ZSCAN25 ZSCAN31 ZSCAN9 ZYG11B

Gene set: POLR2A IMR-90 hg19
